Basophil 13 Paul Et Al. 2015
Homo sapiens, Enrichr library MAGNET 2023

Set type: genes differentially expressed in disease samples or models against controls
Resource: https://magnet-winterlab.herokuapp.com/

Genes (215):
ABHD15, ADIPOR2, AKAP13, ALDH1B1, ALOX5, ANAPC11, APOE, APPL1, ARAP2, ARHGEF3, ARID1A, ASH1L, ATN1, ATP6V0A1, ATP8A1, BCL9, BIN1, BLTP3A, BST2, C1QB, C1QTNF6, CAPG, CAPN5, CAPRIN2, CBX4,
CCDC50, CD300LB, CDH1, CDYL, CEBPA, CEP55, CHD3, CIC, CLEC4E, CMTM7, CNOT1, CNPY2, CPA3, CPT2, CSF1, CSRP3, CYP11A1, DACH1, DAZAP2, DNAJB1, DNAJB3P, DNMT3A, DOCK7, DOCK8, DOK3,
DUSP16, EBI3, EHMT2, EIF4EBP2, EMP3, ESYT1, EZR, F2RL3, FAM174B, FBXW10, FCGR2B, FES, FGD3, FIS1, FLNB, FOXN3, FUT8, GALNT12, GAMT, GATA2, GMIP, GNAS, GOLGA4, GP1BA, GPT2,
GPX1, HERC1, HEXB, HIP1R, HK2, HSD17B1, HSPA4L, HUWE1, ICAM4, IDH1, IFITM1, IFITM2, IGFBP4, IL15, IL3RA, INCENP, IRF2BP2, ITM2C, KCNAB2, KCTD12, KLHDC2, KLK8, LARS1, LGALS1, LGALS3BP,
LMO4, LY6E, MAN2B1, MFGE8, MRAS, MRPL47, MYH9, MYLIP, MYLK3, MYO15B, NAV2, NCF2, NCKAP5L, NDUFA13, NDUFA7, NLGN2, NXT1, OS9, OSTC, OSTF1, P2RY2, PDE4D, PDE6D, PDLIM7, PDXK,
PHF21A, PIK3AP1, PLAUR, PLCB2, PLCG1, PLEKHF1, PLEKHG5, PPP6R1, PRKCA, PRKD2, PSME1, PTPRS, RAB18, RAD21, RAPGEF3, RASSF2, RCSD1, REST, RFC2, RGS19, RIN3, RLF, RNF130, ROM1, RPL13A,
RPL23, RPL4, RPLP2, RPS19, RPS20, RPS21, RPS6KA2, RPS6KA5, RPS8, RRAD, S1PR1, SCAMP2, SCIN, SEC31A, SENP7, SERINC5, SERPINE2, SERTAD1, SFXN3, SH3PXD2B, SLC17A9, SLC18A2, SLC25A13, SLC35B4, SLC38A2,
SLC3A2, SLC9A9, SNRPF, SOX6, SPCS2, SPIN1, SPN, SRGN, SRP9, SRPRB, SSR4, STARD5, STAT5B, STON2, SYTL1, TAX1BP1, TBC1D17, TBC1D4, TET2, TFAM, TMEM176B, TNFAIP8, TNIK, TPP1, TPRKB,
TRAFD1, TRIM24, TYMS, UBE2Q1, USP15, USP25, VPS72, WAS, WBP2, YTHDC1, ZC3H6, ZFP90, ZMIZ1, ZMYND11, ZZEF1
